Organism: Homo sapiens
Source: Enrichr library DisGeNET
Set type: genes associated with a disease
Resource: https://www.disgenet.org

Genes (269):
TP53, IL7, EIF2AK2, SUMO2, CD28, FCN2, DDX3X, GTF2H4, COX8A, FOXO3, RPL26, MDM4, MAD2L1, PKLR, FXYD5, KIR3DL1, RNF19A, IFNA1, SP100, CTAA1, SSB, PTPRC, CTNNB1, NEFM, KIR2DL1,
RAG1, THBS1, KLRG1, STAT3, WASL, CCNT1, JUN, LGALS9, IL18, PGR, SIRT1, BTLA, ENTPD2, ZNF253, GZMB, LRP2, IL2, AHSA1, ZNF629, RPE, ABO, CSF3, TGFB1, SPEN, ADAR,
KLRB1, CXCL10, RREB1, FUS, TNF, KLRD1, BRS3, SIX3, IFNL3, INSIG1, HLA-B, IL17D, NFE2L2, CCR2, CTLA4, HLA-A, ADRA2B, TACR3, BRD4, TSC2, PDK1, ACKR3, TLR4, DYM, CD244,
ERVK-11, STAT1, NCAM1, SREBF2, ANPEP, KIR2DS4, ODC1, FOS, ATM, IL1B, CSF2, IL10, ALOX5, MIP, HRAS, IFI16, GABPA, PEDS1-UBE2V1, EIF4E, B2M, ADRA1A, NFKB2, PEDS1, LMNA, MAPK3,
GAN, MXI1, SLC25A41, PDGFRA, CCL8, HSPA4, VIM, PRKCD, CAT, MYO5B, TYMS, CCL2, PML, HSPG2, ABCB11, FGF2, SPATA2, EIF4A2, SNCA, PTEN, E2F3, LRP1, SYT1, SSTR4, DOT1L,
AIMP2, IFNB1, ANAPC4, KIR2DS2, NSF, CDK9, HLA-DRB1, CD34, MME, FOSB, LNPEP, KLRC2, MSH3, ZNF569, IFNG, CD46, EGFR, HLA-E, SERPINB6, CTNNA3, APBA1, SUMO3, GJB2, LAMC2, APRT,
EPO, TARDBP, MXD1, CCR7, IL12B, UBE2V1, CXCR6, SORBS1, ZNF763, GORASP1, CX3CL1, HACD1, SP1, CAP1, HLA-C, HLA-DOA, DNM1, ERVK-19, ANAPC5, BCLAF1, IRF3, CD209, KIR2DS1, NGDN, CD19,
SREBF1, SCAP, NOS3, GEM, MNT, JUND, CXCL8, POLDIP2, CMM, PSIP1, MCF2L, HSP90AA1, SIGLEC12, CX3CR1, LILRA6, EIF4G1, ENTPD1, C1orf52, HLA-G, LINC01193, TLR2, RPL17, CD40, THY1, CDR3,
EGF, NEFH, WNK1, KLRA1P, MAPK14, CD1A, FKBP4, GRAP2, TLR9, NFKB1, RSAD2, CREB1, PDCD1, AOC3, LILRB1, STAT2, INA, IL22, CD14, ZNF436, ADAM17, AGO2, NT5E, KLRC4-KLRK1, KLRK1,
CRK, KIR3DL2, KLRC1, IGHG3, LPAR2, LRRC4, MBL2, JUNB, SUCNR1, CCL3, SCT, AIM2, MTOR, SERPINB9, ATF4, CDH1, GPR42, CD83, VEGFA, FN1, MMRN1, ABCC1, MBL3P, HSF4, CCL5,
GZMM, MAPK1, B3GAT1, IFNA13, IL6, MIF, EDNRA, GJA1, ICAM1, RELA, SUMO1, APOE, MIR217, MICA, AMPD1, FOXP3, CRP, TRBV20OR9-2, MLXIPL

Set: Cytomegalovirus Infections
